# Alpha-mannosidosis type 1

Organism: Homo sapiens
Source: Enrichr library Rare Diseases AutoRIF ARCHS4 Predictions
Set type: genes associated with a disease
Resource: https://amp.pharm.mssm.edu/geneshot/

Genes (200):
ABCD1, ACADVL, ACE2, ACSL5, ADAMDEC1, ADCY7, ALDOB, AMN, ANAPC2, ANPEP, ANXA11, AOC1, AP5B1, APH1A, ARAP1, ARHGAP4, ARHGEF2, BCL3, C1orf115, C1QC, C8A, C8B, CAPG, CAPN15, CD4,
CD68, CDHR2, CDHR5, CEBPB, CES2, CHST11, CLASRP, CLCN7, CREB3L3, CREG1, CSF1R, CSRNP1, CTDSP1, CTSD, CTSZ, CYP27A1, CYP2C18, CYP2C8, CYP2C9, CYP2E1, CYP4F2, DENND4B, DGAT1, DNM2, DPEP1,
DPP7, EFHD2, EHBP1L1, ELF4, ELL, EMILIN2, EML3, ENGASE, ENPEP, ESRRA, ETS2, F9, FBP1, FBRS, FCGRT, FERMT3, FES, FLII, FOSL2, FURIN, GAA, GAK, GBA3, GLYCTK, GNAI2,
GRAMD4, GRINA, GRK2, GRN, H6PD, HP, HSD17B11, IL10RA, ISY1-RAB43, ITGAM, ITIH4, KCNAB2, KCNQ1, KHK, KHNYN, KIAA2013, KLF13, KLF16, LAMP1, LGALS9, MAFG, MAN2C1, MAP3K11, MAPKAPK2, MBL2,
MCL1, MEP1A, MGAT1, MGAT4B, MINK1, MOGAT2, MOGS, MTTP, MVP, MYO15B, MYO1A, MYO9B, NAALADL1, NAT2, NCKAP1L, NR1H4, NR1I2, NRROS, NUCB1, OGFR, OTC, PARP10, PCK1, PCK2, PIK3AP1,
PIK3R5, PLB1, PLCB2, PLCB3, PLEKHM2, PLEKHO2, PLXND1, PNPLA6, PPM1M, PPP1R12C, PPP1R15A, PPP6R1, PRAP1, PRKCD, PSAP, RAB5C, RAPGEF1, RELT, REXO1, RIN3, RP5-966M1.6, RPS6KA1, RXRA, SBNO2, SDF4,
SEC16B, SELENOP, SH3BP1, SI, SIRPA, SLC10A2, SLC12A7, SLC13A2, SLC15A3, SLC23A1, SLC2A2, SLC36A1, SLC38A10, SLC39A5, SLC5A1, SLC66A2, SLC6A19, SLC8B1, SLCO2B1, SPI1, STAB1, STAT6, STXBP2, SUN2, TBC1D2B,
TCIRG1, TEP1, TGFB1, TGOLN2, TLN1, TMBIM1, TMEM127, TMEM259, TNFRSF14, TNFRSF1B, TNIP1, TOM1, TPCN1, TPP1, TRAPPC10, TTC7A, TUBGCP6, TYK2, UNC93B1, USF2, VASP, WDR81, XPNPEP2, ZC3H12A, ZFP36
